Organism: Candida parapsilosis CDC317
Source: Gene Ontology annotations
Aspect: cellular component
Evidence codes: IEA electronic annotation

Genes annotated directly (2):
- CPAR2_701740 (uncharacterized protein): part of, IEA
- CPAR2_804530 (uncharacterized protein): part of, IEA

GO term: MICOS complex
Mitochondrial inner membrane complex involved in maintenance of crista junctions, inner membrane architecture, and formation of contact sites to the outer membrane. In Saccharomyces cerevisiae the complex has six subunits: MIC10, MIC12, MIC19, MIC26, MIC27, and MIC60.
Identifier: GO:0061617
Synonyms: Fcj1 complex; MINOS complex; mitochondrial contact site and cristae organizing system; MitOS complex
Parent terms: is a inner mitochondrial membrane protein complex
